Organism: Mus musculus
Source: MSigDB 2026.2.Mm, Mammalian Phenotype Ontology

Members (97):
Mrgprd, Rreb1, Lrp2, Trim54, Pfkm, Ryr2, Ier3, Lep, Gaa, Adamts6, Ins2, Atp2a2, Hmga1, Arb2a, Agtr2, Tnni3k, Itgb3, Cav3, Dsc2, Zfp418, Ace2, Gpld1, Nkx2-5, Robo1, Scube3,
Ldb3, Igf2r, Gla, Mybpc3, Serac1, Fkbp1a, Fkbp1b, Plat, Hdac9, Il6, Shroom3, Ecsit, Cmtm3, Lama4, Lbx1, Sos1, Lamp2, Platr4, Actn2, Nppa, Cav1, Ndst1, Nos3, Des, Tnnc1,
Aars1, Foxj1, Terc, Chga, Mapk7, Rbm20, Ckmt2, Vav3, Abca1, Mir503hg, Lmod2, Cox14, Shc1, Trim63, Klk1, Synm, Vav2, Nos1, Dnah11, Adm, Hras, Casq2, Hey2, Ttn, Mmp9,
Ap2b1, Pkd1, Tal1, Lepr, Srsf5, Trappc10, Mylk3, Myh6, Mb, Rxra, Irx4, Dnah5, Lox, Klf15, Tbx20, Egfr, Ctsl, Dsg2, Slc8a1, Idua, Ptpn11, Mus81

Gene set: MP_ABNORMAL_HEART_LEFT_VENTRICLE_WALL_MORPHOLOGY
any structural anomaly of the cardiac wall of the heart left ventricle
Exact source: MP:0031533
